Organism: Mus musculus
Source: Gene Ontology annotations
Aspect: biological process
Evidence codes: IBA biological aspect of ancestor; IDA direct assay; IEA electronic annotation; IGI genetic interaction; IMP mutant phenotype; ISO sequence orthology; ISS sequence or structural similarity

Genes annotated directly (26):
- Cbl (Cbl proto-oncogene): involved in, ISO; IEA
- Cdc34 (cell division cycle 34): involved in, ISS
- Cul1 (cullin 1): acts upstream of or within, IGI with Skp1, Rbx1, Fbxl2 PMID:21343341
- Fancl (Fanconi anemia, complementation group L): involved in, ISS; IBA; IEA; ISO
- Fbxl2 (F-box and leucine-rich repeat protein 2): acts upstream of or within, IGI with Skp1, Cul1, Rbx1 PMID:21343341; IMP (occurs in epithelial cell of lung; occurs in lung epithelium) PMID:21343341
- Klhl22 (kelch-like 22): involved in, IEA; ISS; ISO
- Mgrn1 (mahogunin, ring finger 1): involved in, ISO
- Nedd4 (neural precursor cell expressed, developmentally down-regulated 4): acts upstream of or within, IDA PMID:21920314
- Nedd4l (neural precursor cell expressed, developmentally down-regulated gene 4-like): involved in, ISO
- Neurl1a (neuralized E3 ubiquitin protein ligase 1A): involved in, IDA PMID:22153079
- Obi1 (ORC ubiquitin ligase 1): involved in, IEA; ISS; ISO
- Pex2 (peroxisomal biogenesis factor 2): acts upstream of or within, ISO | involved in, ISO
- Rad18 (RAD18 E3 ubiquitin protein ligase): involved in, IEA; IBA
- Rbx1 (ring-box 1): acts upstream of or within, IGI with Skp1, Cul1, Fbxl2 PMID:21343341 | involved in, ISS; IEA; ISO
- Rnf220 (ring finger protein 220): acts upstream of or within, IGI with Zc4h2 (has output PR:000050550) PMID:32094113; IGI with Zc4h2 (has output PR:000050552) PMID:32094113; ISO PMID:32094113 | involved in, IEA
- Skp1 (S-phase kinase-associated protein 1): acts upstream of or within, IGI with Cul1, Rbx1, Fbxl2 PMID:21343341
- Topors (topoisomerase I binding, arginine/serine-rich): involved in, IBA; IEA; ISO
- Trim37 (tripartite motif-containing 37): involved in, IBA; IEA; ISO
- Trim56 (tripartite motif-containing 56): involved in, IDA PMID:29426904; IEA; ISO
- Trim63 (tripartite motif-containing 63): involved in, IDA PMID:26862156
- Ube2d3 (ubiquitin-conjugating enzyme E2D 3): involved in, ISO
- Ube2n (ubiquitin-conjugating enzyme E2N): involved in, ISS; IEA
- Ube2w (ubiquitin-conjugating enzyme E2W (putative)): involved in, IMP PMID:21229326; IDA PMID:21855799; ISS; IEA; 1 more
- Ube3d (ubiquitin protein ligase E3D): involved in, IBA; IEA; ISO
- Ube4b (ubiquitination factor E4B): acts upstream of or within, IDA PMID:23509263
- Zc4h2 (zinc finger, C4H2 domain containing): acts upstream of or within, IGI with Rnf220 (has output PR:000050550) PMID:32094113; IGI with Rnf220 (has output PR:000050552) PMID:32094113; ISO PMID:32094113

Genes annotated directly: involved in, IEA; ISO (7):
Itch, Trim25, Stub1, Ube2e3, Marchf7, Ube2e1, Ube2e2

Genes annotated directly: involved in, ISS; ISO (4):
Huwe1, Rnf10, Trim21, Zfp598

Genes annotated directly: acts upstream of or within, ISO (6):
Ascc3 Pex5 Usp10 Pex12 Atm Pex10

Genes annotated directly: involved in, ISS; IEA; ISO (12):
- Cul3 (cullin 3)
- Ube2o (ubiquitin-conjugating enzyme E2O)
- Kbtbd8 (kelch repeat and BTB (POZ) domain containing 8)
- Msl2 (MSL complex subunit 2)
- Dtl (denticleless E3 ubiquitin protein ligase)
- Klhl12 (kelch-like 12)
- Rnf126 (ring finger protein 126)
- Rnf152 (ring finger protein 152)
- Ube2r2 (ubiquitin-conjugating enzyme E2R 2)
- Prkn (parkin RBR E3 ubiquitin protein ligase)
- Trim41 (tripartite motif-containing 41)
- Ube2t (ubiquitin-conjugating enzyme E2T)

GO term: protein monoubiquitination
Addition of a single ubiquitin group to a protein.
Identifier: GO:0006513
Synonyms: protein monoubiquitinylation; protein monoubiquitylation
Parent terms: is a protein ubiquitination
